Gene list: Ritonavir
Species: Homo sapiens
Database: Harmonizome dataset DrugBank Drug Targets
Description: A L-valine derivative in which the alpha-nitrogen of L-valinamide is substituted with a methyl{[2-(propan-2-yl)-1,3-thiazol-4-yl]methyl}carbamoyl group and the amide nitrogen by a (2S,4S,5S)-4-hydroxy-1,6-diphenyl-5-{[(1,3-thiazol-5-ylmethoxy)carbonyl]amino}hexan-2-yl group. An antiretroviral drug from the protease inhibitor class used to treat HIV infection and AIDS, it is often used as a fixed-dose combination with another protease inhibitor, lopinavir. (Chemical Entities of Biological Interest Ontology, CHEBI_45409)
Link: http://www.drugbank.ca/drugs/DB00503
Set type: drug
Association: protein-drug associations by manual literature curation
Measurement: association by literature curation

Genes (15):
- ABCB1 (ATP binding cassette subfamily B member 1)
- ABCC1 (ATP binding cassette subfamily C member 1 (ABCC1 blood group))
- ABCC2 (ATP binding cassette subfamily C member 2)
- ABCG2 (ATP binding cassette subfamily G member 2 (JR blood group))
- CYP1A2 (cytochrome P450 family 1 subfamily A member 2)
- CYP2B6 (cytochrome P450 family 2 subfamily B member 6)
- CYP2C19 (cytochrome P450 family 2 subfamily C member 19)
- CYP2C8 (cytochrome P450 family 2 subfamily C member 8)
- CYP2C9 (cytochrome P450 family 2 subfamily C member 9)
- CYP2D6 (cytochrome P450 family 2 subfamily D member 6 (gene/pseudogene))
- CYP2E1 (cytochrome P450 family 2 subfamily E member 1)
- CYP3A5 (cytochrome P450 family 3 subfamily A member 5)
- CYP3A7 (cytochrome P450 family 3 subfamily A member 7)
- SLCO1A2 (solute carrier organic anion transporter family member 1A2)
- SLCO1B1 (solute carrier organic anion transporter family member 1B1)
